HP_GENERALIZED_ABNORMALITY_OF_SKIN
Homo sapiens, MSigDB 2026.2.Hs, Human Phenotype Ontology

Generalized abnormality of skin. An abnormality of the skin that is not localized to any one particular region. [https://orcid.org/0000-0003-1773-4011]

Exact source: HP:0011354

Members (1133):
AARS1, ABCA3, ABCB11, ABCB4, ABCB6, ABCC2, ABCC6, ABCC9, ABCD3, ABL1, ACADVL, ACD, ACP5, ACTA2, ACTC1, ACTN1, ACVRL1, ADA2, ADAM17, ADAMTS13, ADAMTS19, ADAMTS2, ADAMTSL2, ADAR, ADGRE2,
ADRA2A, AEBP1, AGA, AGPAT2, AGXT, AIP, AIRE, AKR1D1, AKT1, AKT3, ALAS2, ALDH18A1, ALDH2, ALDH3A2, ALDOA, ALDOB, ALG6, ALG8, ALK, ALMS1, ALOX12B, ALOXE3, ALPK1, AMACR, AMOTL1,
ANAPC1, ANGPT1, ANK1, ANKRD11, ANKRD26, ANO1, ANO6, ANTXR1, ANTXR2, AP1S1, AP2M1, APC2, APOA1, APOLD1, AQP5, ARHGAP31, ARID1B, ARID2, ARL13B, ARL6IP6, ARMC5, ARPC1B, ARPC4, ARPC5, ARVCF,
ARX, ASXL1, ATL1, ATL3, ATM, ATP11A, ATP11C, ATP1A2, ATP1A3, ATP2C1, ATP6AP1, ATP6AP2, ATP6V0A2, ATP6V1A, ATP6V1E1, ATP7A, ATP7B, ATP8B1, ATR, ATRIP, ATRX, AXIN2, B3GALT6, B4GALT7, BAAT,
BANF1, BANK1, BAZ1B, BCOR, BGN, BLK, BLM, BLOC1S3, BLOC1S5, BMP2, BMPR1A, BMPR2, BMS1, BRAF, BRCA1, BRCA2, BRCC3, BRD4, BSCL2, BTNL2, BUD13, BUD23, C1QB, C1R, C1S,
C2, C4A, C4B, CA5A, CACNA1A, CALR, CAPNS1, CARMIL2, CARS1, CASK, CASP10, CASR, CAST, CASZ1, CAV1, CBL, CBLB, CBS, CCM2, CCN2, CCR6, CD109, CD28, CD40LG, CD46,
CD81, CDAN1, CDH11, CDH23, CDH3, CDIN1, CDKN1B, CDKN2A, CENPE, CEP104, CEP152, CEP295, CEP63, CFH, CFHR1, CFHR3, CFI, CFTR, CHD2, CHST14, CIB1, CILK1, CIROZ, CITED2, CLCN7,
CLDN1, CLEC7A, CLIP2, CLPX, CLTRN, COG4, COG5, COG7, COG8, COL12A1, COL17A1, COL1A1, COL1A2, COL3A1, COL5A1, COL5A2, COL7A1, COMT, COQ4, COX4I2, COX7B, CPA1, CPAP, CPN1, CPOX,
CR2, CREB3L1, CSTA, CSTB, CTC1, CTCF, CTLA4, CTNNB1, CTRC, CTSA, CTSB, CYB5A, CYB5R3, CYBA, CYBB, CYBC1, CYLD, CYP27A1, CYP27B1, CYP7B1, DBR1, DCDC2, DCLRE1B, DCLRE1C, DDB2,
DDR2, DDX11, DDX6, DEF6, DEPDC5, DGUOK, DHCR7, DHFR, DIAPH1, DKC1, DLL4, DLST, DNA2, DNAJC30, DNASE1, DNASE1L3, DNM1L, DNMT3A, DOCK6, DPAGT1, DPM1, DPP9, DSE, DSG4, DSP,
DST, DSTYK, DTNBP1, DUOX2, DUOXA2, DZIP1L, EDA, EDAR, EDARADD, EDN3, EDNRB, EFEMP1, EFEMP2, EIF2AK3, EIF2AK4, EIF4H, ELMO2, ELN, ELOVL4, ELP1, EMILIN1, ENG, ENPP1, EOGT, EPAS1,
EPB41, EPB42, EPHB2, EPHB4, EPM2A, EPOR, ERCC1, ERCC2, ERCC3, ERCC4, ERCC5, ERCC6, ERCC6L2, ERCC8, ETFA, ETFB, ETFDH, ETHE1, ETS1, ETV6, EVC, EVC2, EXOSC2, EXPH5, F10,
F12, F13A1, F13B, F2, F5, F7, F8, F9, FAM13A, FANCA, FANCC, FANCD2, FANCE, FAS, FASLG, FBLN5, FBN1, FBXO22, FCGR2A, FCGR2B, FCGR2C, FCGR3B, FDFT1, FDPS, FDXR,
FECH, FEM1B, FERMT1, FERMT3, FGA, FGB, FGF23, FGFR1, FGFR2, FGFR3, FGG, FH, FIP1L1, FKBP14, FKBP6, FLI1, FLNA, FLT4, FOCAD, FOSL2, FOXE1, FOXE3, FOXP3, FRG1, FTO,
FUCA1, FXN, FYB1, FZD4, G6PC3, G6PD, GABRA1, GABRD, GABRG2, GALE, GALK1, GALM, GALT, GATA1, GATA2, GATA4, GATA6, GBA1, GCGR, GCLC, GCSH, GDF2, GFI1B, GGCX, GH1,
GHR, GIMAP5, GJA1, GJA5, GJA8, GJB2, GJB3, GJB4, GJB6, GLA, GLB1, GLI2, GLMN, GLRX5, GLUL, GNA11, GNA14, GNAQ, GNAS, GNB2, GNE, GNPTAB, GORAB, GP1BA, GP1BB,
GP6, GP9, GPI, GPNMB, GPR35, GRIK2, GSN, GTF2E2, GTF2H4, GTF2H5, GTF2I, GTF2IRD1, GTF2IRD2, GTPBP2, GTPBP3, GUCY1A1, GUK1, GYPC, H4C3, H4C5, HBA1, HBA2, HBB, HBG2, HCCS,
HCK, HDAC8, HEATR3, HELLPAR, HERC2, HESX1, HEY2, HFE, HIRA, HK1, HLA-B, HLA-DPA1, HLA-DPB1, HLA-DQB1, HLA-DRB1, HMGCL, HNF1B, HNF4A, HOXA11, HOXC13, HPGD, HPS1, HPS3, HPS4, HPS5,
HPS6, HR, HS3ST6, HSD17B10, HSD3B7, HSPG2, HTRA2, HYOU1, IARS1, IARS2, IER3IP1, IFIH1, IFNG, IFT122, IFT43, IFT56, IGF1R, IGHG1, IKBKG, IKZF1, IKZF2, IL10, IL12A, IL12RB1, IL17F,
IL17RA, IL17RC, IL18BP, IL2RG, IL36RN, IL7, INSR, IPO8, IRAK1, IRF2BP2, IRF4, IRF5, ITGA2, ITGA2B, ITGA3, ITGA6, ITGAM, ITGB2, ITGB3, ITGB4, ITPR3, IYD, JAG1, JAK2, JAZF1,
JKAMP, JMJD1C, JUP, KCNAB2, KCNJ6, KCNK9, KCNN4, KCNQ2, KCNQ3, KCTD1, KDM1A, KDM6B, KDSR, KIAA0319L, KIF12, KIF1B, KIF23, KIT, KITLG, KLF1, KLHL7, KLK11, KMT2D, KMT2E, KNG1,
KRAS, KREMEN1, KRIT1, KRT1, KRT10, KRT14, KRT18, KRT2, KRT5, KRT83, KYNU, LAMA3, LAMB3, LAMC2, LARP7, LBR, LCP2, LEMD2, LHX3, LHX4, LIFR, LIG1, LIG4, LIMK1, LIPA,
LIPN, LMAN1, LMNA, LMNB2, LMX1B, LORICRIN, LOX, LPL, LRP1, LRP5, LRRC7, LRRC8C, LSM11, LSM7, LTBP4, LUZP1, LYN, LYST, LYZ, LZTR1, MAGEL2, MANBA, MAOA, MAP2K1, MAP2K2,
MAPK1, MASP1, MAT2A, MAU2, MAX, MBTPS2, MCCC1, MCFD2, MDH2, MDM2, MECP2, MED12, MED16, MEFV, MEN1, METTL27, MFAP5, MITF, MKRN3, MLXIPL, MMACHC, MMEL1, MMP1, MMP21, MMP23B,
MPL, MPLKIP, MPV17, MRAS, MRE11, MRPS2, MST1, MT-ATP6, MT-CO1, MT-CO2, MT-CO3, MT-CYB, MT-ND1, MT-ND2, MT-ND4, MT-ND4L, MT-ND5, MT-ND6, MT-TF, MT-TH, MT-TL1, MT-TL2, MT-TQ, MT-TS1, MT-TS2,
MT-TW, MTAP, MTR, MTX2, MUC5B, MVD, MVK, MYD88, MYH11, MYH6, MYH7, MYH9, MYLK, MYO5A, MYO5B, MYOF, NAA10, NABP1, NAF1, NAGA, NAXD, NBAS, NBEAL2, NBN, NCF1,
NCF2, NCF4, NDP, NDUFB11, NDUFS2, NDUFS4, NECTIN1, NECTIN4, NEK8, NEU1, NEXMIF, NF1, NFIA, NFIX, NFKBIA, NGF, NHLRC1, NHP2, NIN, NIPBL, NKX2-1, NKX2-5, NLRC4, NLRP1, NLRP12,
NLRP3, NOD2, NOP10, NOS3, NOTCH1, NOTCH3, NPAP1, NPC1, NPC2, NPHP3, NPM1, NPRL2, NPRL3, NR1H4, NR3C1, NRAS, NSD1, NSDHL, NSMCE2, NTRK1, NUMA1, NUP214, NUP85, OCLN, ODC1,
OPLAH, ORAI1, OSBPL2, OSTM1, OTULIN, OTX2, P2RY12, PALB2, PALLD, PAN2, PARN, PARS2, PAX3, PAX8, PCDH19, PCK1, PCNA, PCNT, PDCD1, PDCD10, PDE11A, PDGFB, PDGFRB, PDPN, PDSS1,
PEPD, PERP, PEX1, PEX10, PEX11B, PEX12, PEX13, PEX14, PEX16, PEX19, PEX2, PEX26, PEX3, PEX5, PEX6, PFKM, PGAP2, PGAP3, PGM3, PHGDH, PIEZO1, PIGA, PIGL, PIGO, PIGV,
PIGW, PIGY, PIK3CA, PIK3R1, PKD2, PKHD1, PKLR, PKP1, PLAU, PLCG1, PLCG2, PLD1, PLD4, PLEC, PLG, PLIN1, PLK4, PLOD1, PLOD3, PLXND1, PML, PMM2, PMVK, PNKP, POFUT1,
POGLUT1, POLA1, POLD1, POLE, POLG, POLG2, POLH, POLR3A, PORCN, POT1, POU1F1, POU2AF1, PPARG, PPOX, PPP1R15B, PPP2R5C, PRDM16, PRDM5, PRF1, PRICKLE1, PRKACA, PRKACG, PRKAG2, PRKAR1A, PRKCSH,
PRKCZ, PRKG1, PROC, PROP1, PROS1, PRPS1, PRRT2, PRSS1, PRSS2, PRTN3, PSAT1, PSENEN, PSKH1, PSMB8, PSMC3, PSMG2, PTBP1, PTCRA, PTDSS1, PTEN, PTF1A, PTPN11, PTPN22, PTPN3, PTPRJ,
PUS3, PWAR1, PWRN1, PXK, PYCR1, RAB27A, RAB3GAP1, RAB3GAP2, RABL3, RAC2, RAD21, RAF1, RAG1, RAG2, RARA, RASA1, RASA2, RASGRP2, RBBP8, RBM10, RBM28, RBPJ, RCC1, RECQL, RECQL4,
RERE, RET, RFC2, RFC4, RHAG, RHCE, RHD, RHOBTB2, RHOH, RIN2, RINT1, RIT1, RNASEH2A, RNASEH2B, RNASEH2C, RNF113A, RNF168, RNF213, RNU2-2, RNU4ATAC, RNU5B-1, RNU6ATAC, RNU7-1, RORB, ROS1,
RPA1, RPS6KA3, RRAS, RRAS2, RREB1, RTEL1, RUNX1, RYR1, SAMD9, SAMHD1, SASH1, SAT1, SBDS, SCARB2, SCN10A, SCN11A, SCN1A, SCN1B, SCN2A, SCN3A, SCN4A, SCN8A, SCN9A, SCO2, SDHA,
SDHAF2, SDHB, SDHC, SDHD, SEC23B, SEC24C, SEC61A1, SEC63, SEMA4D, SEPTIN9, SERPINA1, SERPINE1, SERPINF2, SERPING1, SETD2, SETX, SF3B4, SFTPA1, SFTPA2, SFTPB, SFTPC, SH2B3, SIK3, SKI, SKIC3,
SLC10A1, SLC16A2, SLC17A9, SLC18A3, SLC1A3, SLC25A11, SLC25A13, SLC25A20, SLC25A24, SLC25A3, SLC26A4, SLC27A4, SLC29A3, SLC2A1, SLC2A10, SLC2A2, SLC30A10, SLC34A2, SLC35A1, SLC37A4, SLC39A13, SLC39A4, SLC44A1, SLC4A1, SLC51A,
SLC51B, SLC5A5, SLC5A6, SLC6A1, SLC6A19, SLCO1B1, SLCO1B3, SLFN14, SLURP1, SMAD2, SMAD3, SMAD4, SMARCA2, SMARCAD1, SMC1A, SMC3, SMPD1, SNAI2, SNORD115-1, SNORD116-1, SNX10, SOS1, SOS2, SOX10, SOX17,
SOX18, SOX5, SOX9, SP110, SPEN, SPIB, SPINK1, SPINK5, SPOP, SPOUT1, SPP1, SPRED2, SPRTN, SPTA1, SPTB, SPTBN1, SPTLC1, SPTLC2, SREBF1, SRSF2, STAG1, STAT3, STAT4, STAT5B, STIM1,
STING1, STN1, STUB1, STX11, STX1A, STXBP1, STXBP2, SULT2B1, SUPT16H, SYK, SYNGAP1, TALDO1, TARS1, TBK1, TBL1XR1, TBL2, TBX1, TBX19, TBX20, TBXA2R, TCF4, TCIRG1, TCP1, TERC, TERT,
TET2, TFAM, TFAP2A, TFR2, TG, TGFB1, TGFB2, TGFB3, TGFBR1, TGFBR2, TGM1, TGM5, THBS2, THSD4, TINF2, TLL1, TLR7, TMC6, TMC8, TMEM127, TMEM260, TMEM270, TMEM63B, TNFAIP3, TNFRSF1A,
TNFRSF1B, TNFSF11, TNFSF15, TNFSF4, TNIP1, TNPO3, TNXB, TOP2B, TOP3A, TOR1A, TP53, TP63, TPI1, TPM4, TPO, TRAF3IP2, TRAIP, TREX1, TRHR, TRMT10A, TRMU, TRPM4, TRPM7, TRPV3, TRPV6,
TSC1, TSC2, TSHB, TSHR, TSPAN12, TTI1, TUBA8, TUBB1, TUFT1, TULP3, TWIST2, TXNDC15, TYMS, TYR, UBA2, UBAP2L, UBE2L3, UBE4B, UFD1, UGGT1, UGT1A1, UNC13D, UNC45A, UROD, UROS,
USB1, USP18, USP48, USP53, USP8, UVSSA, VEGFC, VHL, VIPAS39, VKORC1, VMA22, VPS33B, VPS37D, VPS53, VWF, WAS, WDR35, WDR83OS, WNT10A, WRAP53, WRN, XPA, XPC, XPNPEP2, YARS1,
ZBTB16, ZEB2, ZFYVE19, ZIC3, ZMPSTE24, ZNF408, ZNF469, ZNF699
